Organism: Mus musculus
Source: Enrichr library MGI Mammalian Phenotype 2017
Set type: genes associated with a phenotype

Genes (35):
- Adar (adenosine deaminase, RNA-specific)
- Arf6 (ARF GTPase 6)
- Cbfb (core binding factor beta)
- Esrp2 (epithelial splicing regulatory protein 2)
- Fgfr2 (fibroblast growth factor receptor 2)
- Hba (hemoglobin alpha chain complex)
- Hhex (hematopoietically expressed homeobox)
- Hlx (H2.0-like homeobox)
- Icmt (isoprenylcysteine carboxyl methyltransferase)
- Jun (Jun proto-oncogene, AP-1 transcription factor subunit)
- Klf6 (Kruppel-like transcription factor 6)
- Kmt2a (lysine (K)-specific methyltransferase 2A)
- Lig1 (ligase I, DNA, ATP-dependent)
- Mbtd1 (mbt domain containing 1)
- Med1 (mediator complex subunit 1)
- Met (met proto-oncogene, receptor tyrosine kinase)
- Msx1 (msh homeobox 1)
- Myb (Myb proto-oncogene, transcription factor)
- Mycn (Mycn proto-oncogene, bHLH transcription factor)
- Ncoa6 (nuclear receptor coactivator 6)
- Nprl3 (nitrogen permease regulator-like 3)
- Pbx1 (pre B cell leukemia homeobox 1)
- Pdx1 (pancreatic and duodenal homeobox 1)
- Pkhd1 (polycystic kidney and hepatic disease 1)
- Pknox1 (Pbx/knotted 1 homeobox)
- Pkd2 (polycystin 2, transient receptor potential cation channel)
- Prox1 (prospero homeobox 1)
- Ptk2 (PTK2 protein tyrosine kinase 2)
- Ptpn12 (protein tyrosine phosphatase, non-receptor type 12)
- Rapgef2 (Rap guanine nucleotide exchange factor (GEF) 2)
- Slc20a1 (solute carrier family 20, member 1)
- Tgfbr3 (transforming growth factor, beta receptor III)
- Ubc (ubiquitin C)
- Wt1 (WT1 transcription factor)
- Xbp1 (X-box binding protein 1)

Set: MP:0000596 abnormal liver development
